# GO0050730 regulation of peptidyl tyrosine phosphorylation

Organism: Homo sapiens
Source: miEAA, miRWalk GO mature

microRNAs (38):
- hsa-let-7a-5p
- hsa-let-7d-5p
- hsa-miR-1-3p
- hsa-miR-124-3p
- hsa-miR-125b-5p
- hsa-miR-128-3p
- hsa-miR-133a-3p
- hsa-miR-133b
- hsa-miR-146a-5p
- hsa-miR-155-5p
- hsa-miR-16-5p
- hsa-miR-17-3p
- hsa-miR-193b-3p
- hsa-miR-196a-5p
- hsa-miR-205-5p
- hsa-miR-21-5p
- hsa-miR-218-5p
- hsa-miR-224-5p
- hsa-miR-24-2-5p
- hsa-miR-26b-5p
- hsa-miR-27a-3p
- hsa-miR-301b-3p
- hsa-miR-30a-5p
- hsa-miR-31-5p
- hsa-miR-331-3p
- hsa-miR-335-5p
- hsa-miR-342-3p
- hsa-miR-375-3p
- hsa-miR-455-3p
- hsa-miR-505-3p
- hsa-miR-542-5p
- hsa-miR-615-3p
- hsa-miR-7-5p
- hsa-miR-758-3p
- hsa-miR-9-5p
- hsa-miR-92a-3p
- hsa-miR-93-5p
- hsa-miR-96-5p
